# SREBP-SCAP-Insig complex (GO:0032937)

Organism: Homo sapiens
Source: miEAA, GO Annotations indirect mature

microRNAs (147):
hsa-miR-1-5p, hsa-miR-100-5p, hsa-miR-101-3p, hsa-miR-103a-3p, hsa-miR-106b-5p, hsa-miR-107, hsa-miR-10b-3p, hsa-miR-1207-5p, hsa-miR-1267, hsa-miR-1277-5p, hsa-miR-128-3p, hsa-miR-1323, hsa-miR-134-3p, hsa-miR-142-3p, hsa-miR-149-3p, hsa-miR-183-5p, hsa-miR-185-5p, hsa-miR-190a-3p, hsa-miR-1913, hsa-miR-192-5p, hsa-miR-193b-3p, hsa-miR-2053, hsa-miR-20a-5p, hsa-miR-210-3p, hsa-miR-210-5p,
hsa-miR-2110, hsa-miR-2115-3p, hsa-miR-214-3p, hsa-miR-215-5p, hsa-miR-218-5p, hsa-miR-22-3p, hsa-miR-223-5p, hsa-miR-24-3p, hsa-miR-25-3p, hsa-miR-28-5p, hsa-miR-29a-3p, hsa-miR-29b-2-5p, hsa-miR-29b-3p, hsa-miR-29c-3p, hsa-miR-300, hsa-miR-302a-5p, hsa-miR-3121-5p, hsa-miR-32-5p, hsa-miR-324-3p, hsa-miR-331-3p, hsa-miR-335-3p, hsa-miR-335-5p, hsa-miR-342-3p, hsa-miR-3619-5p, hsa-miR-3621,
hsa-miR-3622a-3p, hsa-miR-3622b-3p, hsa-miR-363-3p, hsa-miR-3658, hsa-miR-365a-3p, hsa-miR-365b-3p, hsa-miR-367-3p, hsa-miR-373-3p, hsa-miR-375-3p, hsa-miR-379-3p, hsa-miR-381-3p, hsa-miR-3937, hsa-miR-4271, hsa-miR-4306, hsa-miR-4325, hsa-miR-4330, hsa-miR-4471, hsa-miR-4503, hsa-miR-4504, hsa-miR-4517, hsa-miR-455-3p, hsa-miR-4644, hsa-miR-4667-5p, hsa-miR-4688, hsa-miR-4693-3p,
hsa-miR-4700-5p, hsa-miR-4714-3p, hsa-miR-4722-5p, hsa-miR-4725-3p, hsa-miR-4725-5p, hsa-miR-4728-5p, hsa-miR-4734, hsa-miR-4749-3p, hsa-miR-4763-3p, hsa-miR-4768-3p, hsa-miR-486-3p, hsa-miR-5007-3p, hsa-miR-5011-5p, hsa-miR-509-3p, hsa-miR-511-3p, hsa-miR-5189-3p, hsa-miR-542-3p, hsa-miR-548a-3p, hsa-miR-548ar-3p, hsa-miR-548av-3p, hsa-miR-548az-3p, hsa-miR-548e-3p, hsa-miR-548f-3p, hsa-miR-548o-3p, hsa-miR-5583-3p,
hsa-miR-5692a, hsa-miR-574-5p, hsa-miR-582-5p, hsa-miR-624-3p, hsa-miR-627-5p, hsa-miR-642a-3p, hsa-miR-642b-3p, hsa-miR-649, hsa-miR-6504-3p, hsa-miR-6510-5p, hsa-miR-6516-3p, hsa-miR-6516-5p, hsa-miR-6721-5p, hsa-miR-6730-3p, hsa-miR-6743-5p, hsa-miR-6748-5p, hsa-miR-6759-5p, hsa-miR-6765-3p, hsa-miR-6768-5p, hsa-miR-6780b-5p, hsa-miR-6783-5p, hsa-miR-6785-5p, hsa-miR-6792-5p, hsa-miR-6793-5p, hsa-miR-6823-5p,
hsa-miR-6824-5p, hsa-miR-6825-5p, hsa-miR-6852-5p, hsa-miR-6867-5p, hsa-miR-6883-5p, hsa-miR-7112-5p, hsa-miR-7151-5p, hsa-miR-761, hsa-miR-767-5p, hsa-miR-7703, hsa-miR-7851-3p, hsa-miR-8059, hsa-miR-8068, hsa-miR-8073, hsa-miR-8081, hsa-miR-8089, hsa-miR-877-5p, hsa-miR-888-3p, hsa-miR-92a-3p, hsa-miR-92b-3p, hsa-miR-937-5p, hsa-miR-9500
